Organism: Homo sapiens
Source: Enrichr library Rare Diseases AutoRIF ARCHS4 Predictions
Set type: genes associated with a disease
Resource: https://amp.pharm.mssm.edu/geneshot/

Genes (200):
ABCC1, ABL1, ACIN1, ACTN1, ACTN4, ADGRA2, AKT1, ANAPC2, ANKRD52, ANO6, ANXA6, AP3D1, APH1A, APLP2, ARFGAP1, ARHGAP31, ARHGEF11, ARHGEF17, ARHGEF2, ATRN, ATXN7L3, BAG6, BCL9L, BLTP2, CAPNS1,
CARM1, CCAR2, CD81, CDC42BPB, CDC50A, CENPB, CHMP4B, CHPF2, CIC, CKAP4, CLIC4, CLPTM1, CMTR1, CNOT12, COL16A1, COL4A2, COL5A1, CTDSP2, CTNNA1, DAPK3, DCAF15, DENND5A, DLST, DNM2, DVL3,
ECE1, EFEMP2, EIF4G1, EMILIN1, ERF, ERGIC1, EXOC7, FAM168B, FBN1, FKBP10, FLII, FLNA, FN1, FOSL2, FSTL1, FURIN, GAA, GAK, GALNT2, GANAB, GBF1, GNAI2, GNB1, GNB2, GPR107,
GRINA, HDAC7, HDLBP, HEG1, HNRNPUL1, HTRA1, HTT, IGF2R, INF2, INPPL1, INTS1, ISY1-RAB43, ITGB1, ITGB5, KDM5C, KHNYN, KIRREL1, LAMB1, LAMB2, LAMC1, LAMP1, LASP1, LRP1, LRP10, LTBP2,
MAPKAPK2, MGAT1, MGAT4B, MINK1, MMP14, MOGS, MPRIP, MRC2, MXRA8, MYH9, MYO1C, MYO9B, MYOF, NACC1, NCOR2, NDST1, NFE2L1, NIBAN2, NID1, NOMO1, NOP9, NOTCH2, NUCB1, OGFR, P4HB,
PACSIN2, PBX2, PCNX3, PDGFRB, PHRF1, PICALM, PIP5K1C, PLEKHM2, PLOD1, PLXNB2, PLXND1, PNPLA6, POFUT2, PPP1R12C, PRKCSH, PRRC2A, PTK7, PTPN23, PXDC1, PXDN, RAB35, RAB5C, RAPGEF1, REXO1, RRBP1,
SBF1, SBNO2, SCAF1, SDF4, SEC16A, SEC61A1, SELENON, SEPTIN9, SERPINH1, SH3BP5L, SH3PXD2A, SH3PXD2B, SHC1, SKI, SLC12A4, SLC38A10, SLC39A7, SLC4A2, SMG5, SNX33, STRN4, SUPT6H, SURF4, SZRD1, TAOK2,
TBC1D2B, TBC1D9B, TFE3, TGFBR2, TGOLN2, TIMP2, TLN1, TMEM127, TMEM259, TMEM63B, TNS3, TPM4, TRAM2, TRIO, TRIP12, TTYH3, U2AF2, UBE2Z, UPF1, WDR1, ZC3H7B, ZDHHC5, ZNF865, ZSWIM8, ZYX

Gene set: Osteochondroma
